Organism: Homo sapiens
Source: KEA3, Cheng.PPI library
Content: binding partners compiled by Cheng and colleagues

Interacting proteins (11):
- ASF1A (anti-silencing function 1A histone chaperone)
- ASF1B (anti-silencing function 1B histone chaperone)
- AURKA (aurora kinase A)
- ELAVL1 (ELAV like RNA binding protein 1)
- FEZ1 (fasciculation and elongation protein zeta 1)
- FEZ2 (fasciculation and elongation protein zeta 2)
- IRF4 (interferon regulatory factor 4)
- IRF7 (interferon regulatory factor 7)
- MBP (myelin basic protein)
- TLK1 (tousled like kinase 1)
- YWHAZ (tyrosine 3-monooxygenase/tryptophan 5-monooxygenase activation protein zeta)

Kinase: TLK2 (tousled like kinase 2)
